Organism: Schizosaccharomyces pombe
Source: PomBase single-locus phenotype annotations

Genes whose perturbation gives this phenotype (1):
- rrs1 (ribosome biogenesis protein Rrs1): rrs1-L51P (nucleotide_mutation, Not assayed or wild type, Other) PMID:26122634; rrs1-D14/22G (amino_acid_mutation, Not assayed or wild type, Other) PMID:26122634

Phenotype: increased cytosolic half-mer polysome level
A physical cellular phenotype observed in the vegetative growth phase of the life cycle in which cells contain more half-mer polysomes in the cytosol than normal. A half-mer polysome is a complex consisting of an mRNA bound to a single small ribosomal subunit, followed by one or more complete bound ribosomes.
Identifier: FYPO:0004707
Synonyms: cytosolic half-mer polysomes present at increased level; increased cytosolic half-mer polysome level during vegetative growth; increased cytosolic halfmer polysome level
Parent terms: is a altered level of macromolecular complex during vegetative growth
